Organism: Mus musculus
Source: miEAA, NPInter mature

microRNAs (16):
- mmu-miR-1224-5p
- mmu-miR-139-3p
- mmu-miR-141-3p
- mmu-miR-148a-3p
- mmu-miR-148b-3p
- mmu-miR-152-3p
- mmu-miR-214-3p
- mmu-miR-27a-3p
- mmu-miR-27b-3p
- mmu-miR-30a-3p
- mmu-miR-30e-3p
- mmu-miR-346-5p
- mmu-miR-377-3p
- mmu-miR-466l-3p
- mmu-miR-676-3p
- mmu-miR-7a-1-3p

microRNA set: Rragd
